phosphoribosylaminoimidazole carboxylase activity
Xenopus tropicalis, Gene Ontology annotations

Catalysis of the reaction: 5-amino-1-(5-phospho-D-ribosyl)imidazole-4-carboxylate + 2 H+ = 5-amino-1-(5-phospho-D-ribosyl)imidazole + CO2.

Identifier: GO:0004638
Parent terms: is a carboxy-lyase activity
Aspect: molecular function
Evidence codes: IEA electronic annotation

Genes annotated directly (1):
- paics.2 (phosphoribosylaminoimidazole carboxylase, phosphoribosylaminoimidazole succinocarboxamide synthetase, gene 2): enables, IEA
